GO term: renal tubule development
Species: Rattus norvegicus
Database: Gene Ontology annotations
Description: The progression of the renal tubule over time from its formation to the mature form. A renal tubule is a tube that filters, re-absorbs and secretes substances to rid an organism of waste and to play a role in fluid homeostasis.
Identifier: GO:0061326
Parent terms: is a tube development; is a epithelium development; part of renal system development
Child terms with annotated genes: renal tubule morphogenesis (85); nephron tubule development (104)
Aspect: biological process
Evidence codes: ISO sequence orthology

Genes annotated directly (4):
- Stat4 (signal transducer and activator of transcription 4): involved in, ISO
- Stat1 (signal transducer and activator of transcription 1): involved in, ISO
- Ttc8 (tetratricopeptide repeat domain 8): acts upstream of or within, ISO
- Prickle1 (prickle planar cell polarity protein 1): involved in, ISO

Further genes annotated to more specific terms (108):
Abcc2, Acat1, Adamts16, Agt, Anpep, Aqp1, Aqp11, Bcl2, Bmp2, Bmp4, C2h1orf54, Calb1, Cd44, Cited1, Col4a1, Commd5, Ctnnb1, Ctnnbip1, Ctns, Dchs1, Dchs2, Dlg1, Dll1, Dspp, Eya1,
Fat4, Fgf1, Fgf2, Fgf8, Fmn1, Foxd1, Gata3, Gdnf, Gli3, Gpc3, Greb1l, Grem1, Gzf1, Hdac5, Hes1, Hes5, Hey1, Heyl, Hnf1b, Hoxa11, Hoxd11, Hs2st1, Hs3st3a1, Hs3st3b1, Ilk,
Irx1, Irx2, Irx3, Jag1, Kif26b, Klhl3, Lama5, Lgr4, Lgr5, Lhx1, Lrp2, Lzts2, Mef2c, Mir216a, Mir216b, Mir217, Mtss1, Myc, Nog, Notch1, Notch2, Npnt, Osr1, Pax2, Pax8,
Pbx1, Pgf, Pkd1, Pou3f3, Pspn, Ptch1, Sall1, Shh, Six1, Slc15a1, Slc15a2, Slc22a1, Slc22a6, Slc2a5, Slc4a4, Smad4, Sox8, Sox9, Tacstd2, Tcf21, Tfap2b, Timeless, Tmem59l, Tsc2, Umod,
Wnk4, Wnt1, Wnt11, Wnt4, Wnt6, Wnt7b, Wnt9b, Wt1
